Organism: Mus musculus
Source: miEAA, miRTarBase mature

microRNAs (4):
- mmu-miR-20a-5p
- mmu-miR-223-3p
- mmu-miR-342-3p
- mmu-miR-377-3p

microRNA set: Zbtb7a
